Organism: Mus musculus
Source: Alliance of Genome Resources disease annotations
Evidence codes: IEA electronic annotation

Associated genes (2):
- Aqp4 (aquaporin 4): implicated via orthology, IEA based on AQP4 (Hsa)
- Il6 (interleukin 6): marker via orthology, IEA based on IL6 (Hsa)

Further genes annotated to more specific terms (18):
Cd59a Cd59b Chi3l1 Chia1 Chil3 Chil4 Chil5 Chil6 Chit1 H2-Ab1 H2-Eb1 H2-Eb2 Il21 Mmp9 Mog Nefh Nefl S100b

Disease: transverse myelitis
A myelitis that is characterized by a band-like sensation across the trunk of the body, with sensory changes below.
Identifier: DOID:0080743
Synonyms: acute transverse myelitis; Demyelinative Myelitis; Necrotizing Myelitis; Paraneoplastic Myelitis; Postinfectious Myelitis; Postvaccinal Myelitis
Parent terms: is a myelitis; is a Nervous System Paraneoplastic Syndromes; is a Demyelinating Autoimmune Diseases, CNS
Child terms with annotated genes: neuromyelitis optica (20)
